# FYPO:0010038

Organism: Schizosaccharomyces pombe
Source: PomBase single-locus phenotype annotations

Genes whose perturbation gives this phenotype (2):
- any1 (arrestin-related substrate adaptor Any1): any1delta (deletion, microscopy) PMID:23813957
- pub1 (HECT-type ubiquitin-protein ligase E3 Pub1): pub1delta (deletion, microscopy) PMID:23813957

Identifier: FYPO:0010038
